GO term: KICSTOR complex
Species: Canis lupus familiaris
Database: Gene Ontology annotations
Description: A protein complex that regulates the TORC1 signaling pathway in response to nutrients. The KICSTOR complex is composed of KPTN, ITFG2, C12orf66 and SZT2.
Identifier: GO:0140007
Parent terms: is a protein-containing complex
Aspect: cellular component
Evidence codes: IBA biological aspect of ancestor; IEA electronic annotation

Genes annotated directly: part of, IBA; IEA (4):
KPTN, SZT2, ITFG2, KICS2
